# Infertility, Male

Organism: Homo sapiens
Source: Comparative Toxicogenomics Database

Marker or mechanism genes (49):
- POLG (DNA polymerase gamma, catalytic subunit): PMID 17923349
- FOXK2 (forkhead box K2): PMID 32522586
- AHR (aryl hydrocarbon receptor): PMID 21613234
- MTR (5-methyltetrahydrofolate-homocysteine methyltransferase): PMID 16861746
- ENO4 (enolase 4): PMID 23446454
- STX2 (syntaxin 2): PMID 18277055
- TAS1R3 (taste 1 receptor member 3): PMID 23818598
- CFTR (CF transmembrane conductance regulator): PMID 17823699, 18554162
- ALDH2 (aldehyde dehydrogenase 2 family member): PMID 24448831
- NR5A1 (nuclear receptor subfamily 5 group A member 1): PMID 20887963
- KMT2D (lysine methyltransferase 2D): PMID 19348672
- NOS3 (nitric oxide synthase 3): PMID 25517965
- NANOS2 (nanos C2HC-type zinc finger 2): PMID 22190708
- MTHFR (methylenetetrahydrofolate reductase): PMID 16861746
- LDHC (lactate dehydrogenase C): PMID 21565994, 23486916
- OGG1 (8-oxoguanine DNA glycosylase): PMID 23376476
- GPX4 (glutathione peroxidase 4): PMID 19417079, 19744930
- NR1H4 (nuclear receptor subfamily 1 group H member 4): PMID 30245210
- BCL2 (BCL2 apoptosis regulator): PMID 24723216
- CYP17A1 (cytochrome P450 family 17 subfamily A member 1): PMID 15890676
- CST8 (cystatin 8): PMID 20811015
- PON1 (paraoxonase 1): PMID 21561808, 22206979
- LHB (luteinizing hormone subunit beta): PMID 10739843, 15602022, 387166
- XRCC1 (X-ray repair cross complementing 1): PMID 30998386
- TSC22D3 (TSC22 domain family member 3): PMID 22556341
- TP53 (tumor protein p53): PMID 22773013
- NSUN7 (NOP2/Sun RNA methyltransferase family member 7): PMID 17442852
- RAD23B (RAD23 nucleotide excision repair protein B): PMID 11809813
- ACE (angiotensin I converting enzyme): PMID 12075344, 8642790
- MTRR (5-methyltetrahydrofolate-homocysteine methyltransferase reductase): PMID 16861746
- DNAAF4 (dynein axonemal assembly factor 4): PMID 23872636
- CBL (Cbl proto-oncogene): PMID 16301331
- HOXD11 (homeobox D11): PMID 7925020
- AURKC (aurora kinase C): PMID 17435757
- CDC14A (cell division cycle 14A): PMID 29293958
- ELOVL2 (ELOVL fatty acid elongase 2): PMID 21106902
- TDRD7 (tudor domain containing 7): PMID 21436445
- LHCGR (luteinizing hormone/choriogonadotropin receptor): PMID 20164437
- AR (androgen receptor): PMID 12220434, 18554162, 20164437
- BAX (BCL2 associated X, apoptosis regulator): PMID 24723216
- SELENOP (selenoprotein P): PMID 17961124
- MDM2 (MDM2 proto-oncogene): PMID 22773013
- ENO1 (enolase 1): PMID 27460355
- DROSHA (drosha ribonuclease III): PMID 22381205
- SOD2 (superoxide dismutase 2): PMID 22206979
- GNAT3 (G protein subunit alpha transducin 3): PMID 23818598
- CYP1A1 (cytochrome P450 family 1 subfamily A member 1): PMID 19303595
- FSHB (follicle stimulating hormone subunit beta): PMID 387166
- ESR1 (estrogen receptor 1): PMID 20833731, 23213263

Therapeutic target genes (1):
- GNRH1 (gonadotropin releasing hormone 1): PMID 20063086

Identifier: MESH:D007248
